Relations of Homo sapiens PPIP5K2 in MSigDB transcription factor motif sets, through Pathway Commons

PPIP5K2 has its expression controlled by POU2F1.